# ZNF134 (zinc finger protein 134)

Organism: Homo sapiens
Source: TFLink, small- and large-scale evidence

Targets (933):
SBK2, FLAD1, RPS6KB1, ARHGAP5, NABP1, AGPAT5, ADHFE1, TMEM101, ZNF385A, TSC22D4, SLC30A10, CCDC163, DNAJB9, OTULINL, NUFIP2, ATN1, ATXN1, DLGAP5, ZFYVE16, RPL5, PTPRF, UBE2V1, SPSB4, MTMR9, BCAT2,
ACP6, ESCO1, TLL2, SZRD1, IFT140, GABARAPL1, WFDC2, IRF3, LSP1, NUP153, PIGN, MTMR4, MAML1, BBS1, TASOR2, HIP1R, ZC3H15, POLR3C, GTPBP3, ACTMAP, MAP2K5, TOP3A, NOLC1, BAIAP3, KSR1,
ARHGAP24, MXD3, RPS19, CIRSR, SESN3, PCBP3, TNFAIP2, ISG20, CCDC6, NUBPL, OBSL1, PRRT1, LRP8, SGMS1, MARCHF6, IPO9, GFI1, SSBP1, TM9SF4, C5orf47, ZNF436, KLHL28, ZNF570, CPNE7, DYNC2LI1,
SLC38A6, APEX1, BLM, ZBTB8A, KLHL20, TLCD3B, PRPF8, CRYZL1, DRC7, ROM1, ZNF362, MAST4, ZNF133, DUSP18, PRRG2, H2AC4, UVRAG, NT5M, SCUBE2, SRCAP, TUBG2, ENOSF1, MEGF10, HIGD2B, BRINP2,
DAB2, WDR45, SDSL, ATP5MC3, ZNF761, B4GALT3, RCOR1, LETM2, ARPC5, ZNF429, ZNF229, PATL1, RPP21, SYNRG, CPEB4, DPP9, GPR157, TJAP1, SQSTM1, MCM10, RNF166, GOPC, ROGDI, HSPB6, POP4,
MSANTD4, WDR55, PDCD11, TJP2, DNAJA2, ALDOA, TTC13, ATP5PD, HM13, NRCAM, TP53BP1, SPEN, RIF1, CSF3R, EGLN2, USP4, IMP3, MACF1, PGGT1B, SPTBN4, MRPL21, BAZ2B, PPT2, MGST1, ZNF616,
DMAP1, ZNF92, FAM199X, TLE6, AKR1D1, DLC1, DNA2, IPO4, SLC25A21, KRT8, EPN3, ZBTB35, ACAN, PCSK7, HACD2, SNAP91, C5orf34, DNAH2, TMPRSS2, ZNF714, TMC4, PMVK, OSBPL3, METTL9, CHMP6,
TBCB, IQSEC2, SPNS2, ATP6V1G2, ZNF85, PRR14, TOGARAM1, YBX3, CAMSAP2, ATP2C1, PHB1, CCSAP, PRPF18, AKAP8, SEPTIN11, AKR1A1, PDP2, SLC22A11, SF3A3, KIF22, UACA, POLR2F, BFSP1, KCNT1, DOCK5,
RNF19A, FOXK2, SALL1, LHFPL4, F12, QNG1, POLE3, ALDH4A1, TLCD2, TMEM186, CFAP74, THAP5, TMEM218, DOHH, BEST3, KCNK1, ANO8, THAP10, C1RL, TK2, AARS1, TACC2, ITGA7, WDR62, SREK1,
WDR7, ZNF584, ZNF391, ENSA, CAMKK1, CEP131, PYGM, DPH1, XIAP, AGPAT4, TBCD, ZNF420, RNF10, RNF125, RPL18, DPP8, TATDN3, GLI1, GRIPAP1, PTCD3, KRAS, SPTB, POLR1B, MAML3, EEF1A1,
MRM2, HOGA1, PXN, SFN, ZKSCAN8, HNRNPR, STK11, ARMC7, PIEZO2, LTBP4, C9orf43, WDR93, SPINT2, HLA-DMA, RPL26, RELCH, B3GAT3, NPHS1, ZNF737, ZFHX2, MBLAC1, ZNF655, GIP, PAXBP1, F11R,
TMBIM1, PNCK, FBXL19, FZD3, EBNA1BP2, PPCDC, WSCD1, PDGFRL, DYRK1A, H2AC25, NFYA, DYRK1B, SQOR, ARHGAP33, ZC3H12C, ANXA2R, ATF2, TNS2, CEACAM1, HRCT1, PDCD2L, EVL, ADAMTS1, MCM7, CNOT2,
AGAP3, PDZD2, COL4A2, HOXB2, GSAP, BCAR3, CALM1, CDH23, YARS1, NIBAN1, H6PD, SAMD14, SPHK2, PRKCG, C2CD5, CCNC, UBE2O, SELENOH, LRRC10B, MFAP3, IL12RB1, DSTN, GGNBP2, PAK4, NOAZFP,
GABPB2, FGF1, SARS2, CRISPLD1, DPH3, ITSN1, RGL1, NHLRC3, NRG4, PPHLN1, GLDN, ANKS3, TIAL1, FMR1, KAZALD1, PEAK1, ZNF233, ATG9B, FLII, HOXA9, TEX10, ITGA9, S100PBP, AGPAT1, TMCC3,
ORC4, TCTN1, METTL1, CDK4, LRRC24, YAF2, SYTL1, ST6GALNAC6, PPP1R3B, PCYT1A, ZMYM4, PTGES3, DROSHA, SLC25A30, LYPD5, WDR59, PLAUR, LYZL6, SPAG1, LIN28B, GTPBP6, MPG, STAT6, SOAT1, COL9A3,
FUNDC1, NICN1, STC2, TAPBP, TDRD7, DHDDS, ZDHHC2, RIBC1, CHMP3, JUP, HEATR1, USP44, RUSC1, PSEN1, GPD1, KANK3, CGA, FLOT1, ZMYM5, ITGAX, DSN1, SEC22B, FAM8A1, CDC42SE1, CALM2,
SEC24B, PMM2, COPA, SUPV3L1, DCUN1D3, WDR25, OTX1, ACHE, GGT1, ERCC1, SUB1, SEC14L5, PPP6R3, VWA7, RPA3, AMFR, QRICH1, CYBA, CSNK2B, KCNAB2, SPRY1, TRMT5, NLGN1, VWCE, SELL,
FHIP1B, TSPAN12, PDE8A, PDE12, LARS1, SLC11A2, PUS10, SF1, HMCN1, VPS33B, WDR26, EEF1AKMT3, TBC1D14, EFHD2, RABGAP1L, PSMA5, EPHX1, JADE2, ST7, OSGEP, MAP3K15, ZNF500, RNF13, ATP5MC2, FOSB,
CRYL1, PDE9A, BCAP29, PEAR1, NFKBIB, GLI2, LYRM1, NOL4L, LRRC49, IGDCC4, PHETA1, DCDC2, ACAD9, BORCS7, SLF1, MDGA1, PEX11A, DENND4A, CYP2J2, ELSPBP1, TTLL6, ELL, BMPR1B, ZNF285, SACK1H,
PNMT, LIN37, JAKMIP2, C9, RPL27, MAN1C1, LCN15, CD72, ZNF160, ZNF292, ZFP36, GTF2H4, TMEM9, PROSER1, U2AF2, TEX14, ARRDC1, NRP1, MPZL1, BRD4, SLC12A6, EML3, NEK2, SLC25A14, ANAPC5,
HINT3, DST, HOMER3, ABCG4, FAM186A, LGMN, SYNJ2BP-COX16, COL5A1, PNPLA8, ZNF711, STK40, NEMF, RIC8A, CHEK2, NUP54, KIAA0825, ITPR1, PRSS22, THAP1, SNUPN, BCL2L12, SYDE1, CCDC167, CDC14A, COMMD9,
HHAT, GOT2, TSNAX, SMC1A, ALG5, BRD2, NDEL1, TM2D1, ZNF689, HNRNPC, PRPH, DNAI3, TCHP, SYNJ2BP, PHF12, NOSIP, FKBP15, ATF6B, ARHGAP27, SPOP, CUL4B, MBTPS2, ZNF668, NR2F1, PSMB5,
ARRDC3, CLDN6, NSUN6, PHYHIP, GTF2B, ZNF829, PIK3R2, PHC2, NUB1, CFDP1, CSNK1D, ODAD1, ZNF428, PRSS16, SOD2, SRP9, B3GALNT2, HNRNPD, EP400P1, RNASEL, MBD5, SLC16A13, MCTS1, FTCD, CDK15,
CUTA, EXOC2, COPS7A, TRIB1, ZNF569, RDM1, TRIM2, RGL2, E4F1, PHC3, AGBL5, ZNF146, CEP89, EXOSC8, LY6G5C, ACTB, NR4A1, TMEM184A, RAB11A, CLVS2, B4GALNT4, PITPNM1, PIK3AP1, MYL6B, TARBP2,
SMPDL3A, KDM4B, RASD2, BLOC1S1, NDUFA11, NCSTN, TUBD1, C6orf118, RFFL, DDOST, OSBPL7, ZNF138, SEC61A1, SLC2A8, MAP3K12, NUP43, TLN1, GGA3, DCTD, CDKN2A, SLC25A15, DUSP14, KIF3C, NINJ2, PHLPP2,
PPME1, SCAF4, TNFSF13, TBX18, TTC24, NDUFA5, MCF2L, FBXO25, MFN2, FICD, TMEM170A, OXNAD1, ABHD12, STAP2, NTN3, PFDN1, HOXC4, NFE2, PAN2, CHD1, LTBP3, GFAP, CFAP57, CATSPERG, PRELID3A,
PNRC2, ACIN1, SIRT2, DGKZ, PEX13, RNF115, SFR1, EEF2K, MAP4K1, PARN, ZNF543, HMG20A, ANKRD13C-DT, BORCS7-ASMT, AP1G1, MC1R, CFAP65, SCGN, STING1, GAL3ST4, ERCC3, FBXO27, DNASE1, KDM5A, R3HDM2,
TXNL1, TAB2, DCLRE1B, CNN3, CD99L2, ACVR1C, EGFL7, HSPA8, KIF20B, GCLM, MMACHC, CALM3, SPECC1, EPRS1, FAAP24, MPND, ZNF541, GLIPR1L1, MCCC1, PNP, CNTNAP2, CREM, SGTB, OSBPL8, CLPB,
PDXK, GTPBP8, TENT5C, NPTX1, ZFP30, ENDOG, SCAMP5, UTP6, SEH1L, ADGRB3, S100A13, RGS9, RAI14, COMMD3, EFR3B, SMARCC2, NTAN1, BMP8B, VARS2, EVI5, ABCA5, MAPK8IP3, ARHGEF37, PARP1, NT5DC3,
PGAP1, C2CD3, PTGES, DCTN1, GBA1, PACS1, VMAC, GPC1, ORAI2, FGGY, WEE1, NID1, SRD5A3, NBPF1, STAT2, UBXN6, SEC61G, EFEMP2, NPHP4, STUM, IQANK1, PLXNB3, VARS1, CSTB, RMC1,
CXXC5, FHAD1, CXADR, ZNF287, BBS4, KDM4A, CCNG1, SMKR1, EBP, REEP2, RBPJ, GRHL3, RASSF2, ZFP64, GMEB1, PROSER3, LRP10, PDE6B, CIP2A, ARHGEF7, SKAP2, ZSCAN31, PKN2, ATP6V1G2-DDX39B, TREX1,
YAP1, GOT1, ARID1A, LIMA1, TSNAX-DISC1, EXOC4, LSMEM1, C4orf50, LARGE2, ATP1B3, WDFY1, C5orf22, CCDC57, ZEB1, PISD, OAS2, REPS1, GOLGB1, RREB1, LYPLA2, ABR, ANAPC2, CNEP1R1, COX16, CFLAR,
CSNK1A1, PCGF6, MYO3A, ARV1, SPMIP8, TTF2, TRAK2, ECHDC3, APLP1, NFKBIL1, ZNF708, CACNA1A, ARL6IP6, SULT1A1, ZNF460, SV2C, GSR, CLIC1, KCTD16, TBPL1, RNF103, MT1X, PADI2, ZCCHC7, CARS2,
RFC1, THAP11, ANKRD13C, STRA6, SH3KBP1, RTEL1, CRHR1, LARP7, CTBP2, OGT, ZFP1, CCDC88C, PAMR1, HIF1A, PILRA, RAB5B, FAM114A2, CDR2, MCFD2, CREB3L2, UBE2I, C5AR1, COQ5, IL23A, GNAI3,
PSTPIP2, CLCN7, KIAA1217, DLD, CPEB1, ALDH7A1, SEPTIN9, S100A1, FOXP1, RNF145, NAPEPLD, ETV2, TVP23B, SCRN3, RUNX2, IL6, SBNO1, DNAAF9, POLR3G, ZGRF1, NTMT2, ZNF566, POLA2, CCDC77, CCKBR,
LNPEP, ALOXE3, RBMS3, TGFBI, RBBP5, HECW2, ZNF672, DZIP3, CHKB-CPT1B, PRDM4, EME1, CBFA2T2, RPS6, PMEL, PDE4D, ZBED8L, KCTD2, FOXN1, TADA1, ILF2, ERMN, SLC46A3, SNRPA, YIPF5, IGFBP3,
PDE7A, BTN3A3, MRPL27, TUBA1C, RSBN1, ERI2, CIBAR1, TVP23C, MRPS21, NMT1, IDE, CSK, SREBF1, OARD1, CHKB, ZNF565, AOPEP, ADAMTS13, GPANK1, ITGA11, AGBL3, NCEH1, CDKN1A, ATP5MK, RERE,
GINS2, PRPSAP2, ZNF568, ALKBH6, GDI2, RAD51C, NSL1, ASB6
